Lepomis macrochirus: curated Gene Ontology annotations
Source: UniProt-GOA
Evidence codes: EXP inferred from experiment; ISS sequence or structural similarity

hormone activity (molecular function, GO:0005179)
- bglap (Osteocalcin): enables, ISS

structural constituent of bone (molecular function, GO:0008147)
- bglap: enables, ISS

cellular response to insulin stimulus (biological process, GO:0032869)
- bglap: involved in, ISS

glucose homeostasis (biological process, GO:0042593)
- bglap: involved in, ISS

negative regulation of bone development (biological process, GO:1903011)
- bglap: involved in, ISS

type B pancreatic cell proliferation (biological process, GO:0044342)
- bglap: involved in, ISS

extracellular region (cellular component, GO:0005576)
- bglap: located in, EXP PMID:1597487
